Organism: Rattus norvegicus
Source: Gene Ontology annotations
Aspect: biological process
Evidence codes: IEA electronic annotation; ISO sequence orthology

Genes annotated directly (2):
- Dsg2 (desmoglein 2): involved in, ISO
- Irx3 (iroquois homeobox 3): involved in, IEA; ISO

Further genes annotated to more specific terms (1):
Nkx2-5

GO term: Purkinje myocyte development
The process whose specific outcome is the progression of a Purkinje myocyte over time, from its formation to the mature structure. The Purkinje myocyte (also known as cardiac Purkinje fiber) is part of the cardiac conduction system that receives signals from the bundle of His and innervates the ventricular cardiac muscle.
Identifier: GO:0003165
Synonyms: cardiac Purkinje fiber development
Parent terms: is a ventricular cardiac muscle tissue development; part of His-Purkinje system development
Child terms with annotated genes: Purkinje myocyte differentiation (1)
